Organism: Danio rerio
Source: FishEnrichr library Phenotype GeneRIF Predicted zscore
Set type: genes predicted for the term from their co-expression with genes already linked to it

Genes (91):
ahctf1, ajuba, ambra1b, ascl1b, aspm, aurka, bmb, bmp15, brca2, buc, ca15b, caprin2, cdc14b, cdc25b, cdc6, cdh1, cdk2, cdkn1ca, cdt1, cebp1, cnot8, cnp, cpap, ctnna1, ctnnb2,
cyp11a1.1, desi2, dla, dld, dnmt1, dtl, eomesa, epcam, esco2, fgfr1a, fkrp, flii, gdf3, gspt1l, hcfc1a, hells, hmmr, irag2, jmjd6, kif11, lnx2b, mid1ip1l, mkks, mmp25b, mpx,
mtrex, myh9a, mylipa, nanog, ncapd2, ncaph, neurog1, ninl, nkx6-1, nkx6-2, npsn, nsmaf, nucleolin, nus1, pak4, plk1, poc1b, prim1, prmt6, pth1a, racgap1, rbpja, rrm2, sass6, selenoh,
selp, slc25a25a, sox11b, sox19b, spi1b, ssrp1a, st14a, tbp, tnpo2a, top2a, ttk, uhrf1, unga, urb2, utp4, znf574

Gene set: proliferative region
